endopeptidase activity
Saccharomyces cerevisiae S288C, Gene Ontology annotations

Catalysis of the hydrolysis of internal, alpha-peptide bonds in a polypeptide chain.

Identifier: GO:0004175
Parent terms: is a peptidase activity
Child terms with annotated genes: aspartic-type endopeptidase activity (40); cysteine-type endopeptidase activity (7); metalloendopeptidase activity (18); serine-type endopeptidase activity (14); threonine-type endopeptidase activity (3); signal peptidase activity (3)
Aspect: molecular function
Evidence codes: IBA biological aspect of ancestor; IC inferred by curator; IDA direct assay; IEA electronic annotation; IMP mutant phenotype; NAS non-traceable author statement; TAS traceable author statement

Genes annotated directly (10):
- IMP1 (endopeptidase catalytic subunit IMP1): enables, IDA PMID:1991446; IDA PMID:8132591; IBA
- IMP2 (endopeptidase catalytic subunit): enables, IDA PMID:8132591; IMP PMID:8266095; IBA; IEA
- PRE2 (proteasome core particle subunit beta 5): enables, IMP PMID:8808631; IMP PMID:9312134; IBA
- PRE3 (proteasome core particle subunit beta 1): enables, IMP PMID:9207060; IMP PMID:9312134; IBA
- PUP1 (proteasome core particle subunit beta 2): enables, IMP PMID:9207060; IMP PMID:9312134; IBA
- RCE1 (CAAX prenyl protease): enables, IEA
- RPN1 (proteasome regulatory particle base subunit RPN1): contributes to, TAS PMID:8982460; TAS PMID:9697412
- RPN2 (proteasome regulatory particle base subunit RPN2): contributes to, IMP PMID:7565784
- SOM1 (Som1p): contributes to, IC PMID:10821182
- STE24 (zinc metalloprotease): enables, IEA

Complexes and other annotated entities (1):
- Mitochondrial inner membrane peptidase complex: enables, NAS PMID:8132591

Further genes annotated to more specific terms (75):
AFG3, ATG4, ATP23, AXL1, BAR1, COR1, CYM1, DAP2, DDI1, ESP1, GPI8, KEX2, LAP3, MAS1, MAS2, MCA1, MKC7, NAN1, NMA111, OCT1, OMA1, PCP1, PEP4, PIM1, PRB1,
PRD1, QCR2, RBD2, RIM13, RRI1, RRT12, SEC11, SSY5, STE23, WSS1, YBL005W-B, YBR012W-B, YDR098C-B, YDR210C-D, YDR261C-D, YDR316W-B, YDR365W-B, YER138C, YER160C, YGR027W-B, YGR038C-B, YGR161C-D, YHR214C-B, YJR027W, YJR029W,
YLR035C-A, YLR157C-B, YLR227W-B, YME1, YML039W, YML045W, YMR045C, YMR050C, YNL054W-B, YNL284C-B, YOL103W-B, YOR142W-B, YPF1, YPL257W-B, YPR137C-B, YPR158C-D, YPR158W-B, YPS1, YPS3, YPS5, YPS6, YPS7, YSP3, YTA12, YUH1
